Compound: PD141958
Species: Homo sapiens
Database: Probes & Drugs

Targets (4):
- CCND1 (cyclin D1): biochemical pActivity 7.8
- CCND3 (cyclin D3): biochemical pActivity 7.4
- CDK4 (cyclin dependent kinase 4): biochemical pActivity 7.8
- CDK6 (cyclin dependent kinase 6): biochemical pActivity 7.4
